microRNA set: WDR47
Species: Homo sapiens
Database: miEAA, NPInter mature

microRNAs (42):
- hsa-miR-30d-3p
- hsa-miR-33b-3p
- hsa-miR-136-3p
- hsa-miR-452-3p
- hsa-miR-219a-1-3p
- hsa-miR-1290
- hsa-miR-548l
- hsa-miR-573
- hsa-miR-587
- hsa-miR-30a-3p
- hsa-miR-632
- hsa-miR-498-5p
- hsa-miR-517b-3p
- hsa-miR-153-3p
- hsa-miR-1537-3p
- hsa-miR-3163
- hsa-miR-518a-3p
- hsa-miR-138-2-3p
- hsa-miR-545-3p
- hsa-miR-205-3p
- hsa-miR-448
- hsa-miR-3173-3p
- hsa-miR-601
- hsa-miR-527
- hsa-miR-541-3p
- hsa-miR-548g-3p
- hsa-miR-33a-3p
- hsa-miR-1208
- hsa-miR-653-5p
- hsa-miR-586
- hsa-miR-548e-3p
- hsa-miR-30b-3p
- hsa-miR-30c-1-3p
- hsa-miR-575
- hsa-miR-30e-3p
- hsa-miR-1202
- hsa-miR-378a-3p
- hsa-miR-590-3p
- hsa-miR-455-3p
- hsa-miR-3157-5p
- hsa-miR-548f-3p
- hsa-miR-548a-3p
